Phenotype: increased number of Kms1 foci during response to DNA damage
Species: Schizosaccharomyces pombe
Database: PomBase single-locus phenotype annotations
Description: A cell phenotype observed in the vegetative growth phase of the life cycle in which the number of sites at which the protein Kms1 accumulates is greater than normal during a cellular response to DNA damage.
Identifier: FYPO:0003582
Synonyms: increased number of Kms1 foci during DNA damage response; increased number of Kms1 foci during response to DNA damage during vegetative growth
Parent terms: is a increased number of Kms1 foci

Genes whose perturbation gives this phenotype (1):
- rad51 (RecA family recombinase RAD51): rad51delta (deletion, microscopy) PMID:24943839
